Gene list: PMC7299312-pgen.1008601.s013.xlsx-UP E P NUP Endo 1 EndoIV-Unnamed 10
Species: Homo sapiens
Database: Enrichr library Rummagene signatures
Study: PMC7299312
Set type: gene sets mined from supplementary tables of open-access papers
Resource: https://rummagene.com/

Labelled up (44):
SLC35F6, PPP1R14A, CFH, NPC1, RAP2A, PLPP3, ADAMTS1, SELENOP, SYTL4, SORBS1, NRG1, NID1, TLR4, LMCD1, LAMB1, PTGER2, RAP1B, APOD, EVA1C, CD151, FBLN2, SPTSSA, RAP1BL, LAMA2, TMOD1,
TXNIP, EPS8, PIK3R1, RPS6KA2, PPP1R3B, ARHGAP20, LAMA3, MFGE8, PMP22, ABCC9, FOXO1, PGR, ITGBL1, TSC22D3, ETS2, SH3PXD2B, PLIN2, LHFPL6, YBX3
